Organism: Rattus norvegicus
Source: Rat Genome Database disease ontology annotations
Evidence codes: ISO sequence orthology

Genes annotated directly (4):
- Il17ra (interleukin 17 receptor A): ISO from ClinVar PMID:16670328
- Jak3 (Janus kinase 3): ISO from ClinVar PMID:25741868
- Mapk8 (mitogen-activated protein kinase 8): ISO PMID:31784499
- Stat1 (signal transducer and activator of transcription 1): ISO from CTD PMID:21714643; ISO from ClinVar PMID:21714643

Further genes annotated to more specific terms (9):
Card9, Rela, Traf3ip2, Clec7a, Il21r, Tnr, Il17f, Cdc45, Il17rc

Disease: chronic mucocutaneous candidiasis
A candidiasis that refers to a heterogeneous group of disorders characterized by recurrent or persistent superficial fungal infections located in skin, located in mucous membrane, or located in nail due to T-cell defects, has-agent Candida species and has symptom scaling of skin lesions, has symptom thickening of nails, has symptom swollen periungal tissue, and has symptom scarring of the scalp.
Identifier: DOID:2058
Synonyms: chronic mucocutaneous candidiases
Parent terms: is a candidiasis; is a dermatomycosis; is a nail disease
Child terms with annotated genes: immunodeficiency 31C (3); immunodeficiency 51 (2); Autoinflammatory Disease, Familial, Behcet-Like-3 (1); Candidiasis, Familial, 6 (1); Candidiasis, Familial, 8 (1); Immunodeficiency 103 (1); Candidiasis, Familial, 9 (1); Candidiasis, Familial, 4 (1)
